NR2E3 (nuclear receptor subfamily 2 group E member 3)
Homo sapiens, ChEA3 tissue library, ovary

Content: genes co-expressed with the factor in samples of this tissue

Co-expressed genes (300):
HLA-J BRI3BPP1 KIAA1614 RP11-622C24.1 LIPT1P1 RP11-62C3.8 IMMTP1 ACKR2 HSP90AA4P RP1-168P16.3 ATP6AP1L RP11-986E7.2 LRRC34P1 CEACAMP6 MTCO3P31 RP11-671E7.1 RP11-249L12.1 PRSS41 STARP1 RP11-184I16.3 THUMPD1P1 KRTAP21-4P RP11-409K15.1 VPS26BP1 RP11-155G15.3
RP1-224A6.8 AK2P2 CCDC42 UPF3AP2 SYNDIG1L CISH RP11-106E7.1 RPL23AP74 HNRNPCP1 AC005033.6 MESTP3 DBF4P1 RPEP3 AC006195.2 PROB1 GSTM3P2 TXLNB GLUD1P3 RPL31P60 IMP3P2 LIPE ELL2P1 AC018638.1 C3orf85 RP11-420K14.6
SPATA32 RPL7P52 H3C9P CCDC28A RPL7P49 GAPDHP15 VDAC1P1 WHAMMP2 ZIC3 CTA-963H5.5 PTTG3P RP11-311D14.1 AKAP3 RP11-524L6.2 ALDH7A1P1 FTMT RP11-578F21.4 RP11-556O9.4 RP3-468K18.7 CRYZP1 ENTR1P2 EIF4BP6 RS1 RPS27P25 PTP4A2
EIF4BP3 LHFPL4 GPR149 TMEM14DP RP11-62E14.2 RP11-77K12.5 MTCO1P28 CTD-3105H18.14 OR2L1P ZNF774 MPRIPP1 RP11-8H2.1 RUSC1 PDZPH1P SRP72P2 CD226 RPL4P6 SESN1 RPL23AP7 RP13-644M16.1 LL0XNC01-221F2.2 OR5P3 ZC3H10 KCTD16 ZNF732
RP11-325P15.2 RP11-440J4.2 ADAD2 GZF1 POLI AC002429.5 RP11-606M12.1 CDK3 BNIP3P39 RP11-454P7.3 RP11-126O22.9 KRT18P60 GRK7 LRRC37A6P USP36 XKRX ZFP69B TRGV2 RP1-274L7.4 RP11-753G20.2 PRDX2P3 NPM1P30 BLACE PPFIA4 CTD-2033D24.2
IFT70A PPIAP13 RP11-402J7.2 MTND1P10 ZNF875 RP11-1415C14.4 NKAIN3 ZNF19 RP11-190A12.7 RP11-697N18.3 RP11-244F12.1 SREK1 ANXA13 EEF1A1P25 RP11-483E23.2 PPP4R1L ZNF286B MILR1 OCIAD1 TBL1Y AL590235.1 GUCA1A AC004158.1 FKRP AC007256.5
AC108925.1 CRACD SUDS3P1 AC002069.5 RBBP4P2 AC243945.1 RP11-436M15.1 PLPP4 ZNF442 RP11-391L3.5 NUP214 YBX1P2 ZNF45 EGF SPINK4 ASB14 STAT6 FSD1L RP11-640M9.4 GNAQP1 CGREF1 RNF32 LDHAL6FP PCDHGC5 RP11-142C4.5
RPS10P14 PTGES3L BDP1P TRAV13-2 C14orf93 AC017081.1 AC017081.3 NDUFAF7 CYP2F1 MTRF1LP2 ARHGEF10 RP11-1319K7.1 RP11-195E2.2 TRAV4 RPS20P22 ZC3H4 HNRNPA1P72 AC109829.2 AL023875.1 DENND10P1 RP1-99E18.2 TIMM23B CACNA1E RP11-101E3.5 BCORP1
CXCL12 DNAJA1P1 PEX7 HTRA4 RP11-134E15.2 SMARCB1 RRN3P3 CTD-2514C3.1 CRPPA AL136097.1 BCAM CD101 CHMP4BP1 CTD-2006C1.10 RASSF6 SAPCD1 TPTEP1 FAM227A RP3-423B22.5 BRPF3 HTATSF1P1 AC016142.1 AC104981.1 AL133335.1 AC055733.1
TRIM24 KCNRG USP42 SLC22A25 MARCHF8 KRT18P32 CREG2 SPTBN5 RP5-890O15.3 DHX37 BARX2 RNF113B RP13-104F24.1 TREML2 DNAI1 TSPAN17 RP11-6L6.2 INSYN2A MARK2P4 RP11-1264N5.1 GATAD2B SLC24A3 KCNC4 RAB36 RP4-593M8.1
FAAH TRPM8 TMC2 CLCN2 FBXL13 AC004813.1 AC010412.1 AC022405.1 SECTM1 RNF183 RP11-526A4.1 PCDHB19P GOLGA8J FANK1 NTPCR CD180 LLNLF-187D8.1 VN1R110P NT5C3AP1 RP11-756P10.3 RP4-635E18.9 TIMM10B ATP6V0CP3 TP53INP2 IGHV3OR16-9
CLASP1 RP11-216M21.1 LY6G5C ZBTB7C ASIC4 TTC6 MEAK7 RPS11P5 CACYBPP2 ZSCAN5DP RP11-467H10.1 DHRS12 CMC2 IDO2 ST20-MTHFS GATC RP11-136C24.3 FBXO25 LEMD3 FRG1BP ASTN1 AC243687.1 FGFR3P5 LAIR1 HOXB8
